# integral component of synaptic vesicle membrane

Organism: Homo sapiens
Source: Harmonizome dataset SynGO Synaptic Gene Annotations
Set type: biological term
Association: gene-biological terms associations from curated gene annotations
Measurement: association by literature curation

The component of the synaptic vesicle membrane consisting of gene products and protein complexes that have some part that penetrates at least one leaflet of the membrane bilayer. This component includes gene products that are buried in the bilayer with no exposure outside the bilayer. (Gene Ontology, GO_0030285)

Genes (56):
- ATP6AP1 (ATPase H+ transporting accessory protein 1)
- ATP6AP2 (ATPase H+ transporting accessory protein 2)
- ATP6V0A1 (ATPase H+ transporting V0 subunit a1)
- ATP6V0A4 (ATPase H+ transporting V0 subunit a4)
- ATP6V0C (ATPase H+ transporting V0 subunit c)
- ATP6V0D1 (ATPase H+ transporting V0 subunit d1)
- ATP6V0E2 (ATPase H+ transporting V0 subunit e2)
- ATP8A1 (ATPase phospholipid transporting 8A1)
- CLCN3 (Cl-/H+ antiporter 3)
- GPR151 (G protein-coupled receptor 151)
- LAMP1 (lysosome associated membrane protein 1)
- MAL2 (mal, T cell differentiation protein 2)
- OPRD1 (opioid receptor delta 1)
- OPRK1 (opioid receptor kappa 1)
- OTOF (otoferlin)
- PTPRN2 (protein tyrosine phosphatase receptor type N2)
- SCAMP1 (secretory carrier membrane protein 1)
- SCAMP5 (secretory carrier membrane protein 5)
- SLC10A4 (solute carrier family 10 member 4)
- SLC17A5 (solute carrier family 17 member 5)
- SLC17A6 (solute carrier family 17 member 6)
- SLC17A8 (solute carrier family 17 member 8)
- SLC18A2 (solute carrier family 18 member A2)
- SLC18A3 (solute carrier family 18 member A3)
- SLC22A2 (solute carrier family 22 member 2)
- SLC30A3 (solute carrier family 30 member 3)
- SLC32A1 (solute carrier family 32 member 1)
- SLC6A17 (solute carrier family 6 member 17)
- SLC6A2 (solute carrier family 6 member 2)
- SLC6A7 (solute carrier family 6 member 7)
- SLC6A9 (solute carrier family 6 member 9)
- STX12 (syntaxin 12)
- STX16 (syntaxin 16)
- STX1A (syntaxin 1A)
- STX6 (syntaxin 6)
- STX7 (syntaxin 7)
- SV2A (synaptic vesicle glycoprotein 2A)
- SV2B (synaptic vesicle glycoprotein 2B)
- SV2C (synaptic vesicle glycoprotein 2C)
- SVOP (SV2 related protein)
- SYNGR1 (synaptogyrin 1)
- SYNPR (synaptoporin)
- SYP (synaptophysin)
- SYPL1 (synaptophysin like 1)
- SYT1 (synaptotagmin 1)
- SYT11 (synaptotagmin 11)
- SYT2 (synaptotagmin 2)
- SYT9 (synaptotagmin 9)
- TMEM163 (transmembrane protein 163)
- TMEM230 (transmembrane protein 230)
- VAMP1 (vesicle associated membrane protein 1)
- VAMP2 (vesicle associated membrane protein 2)
- VAMP3 (vesicle associated membrane protein 3)
- VAMP7 (vesicle associated membrane protein 7)
- VTI1A (vesicle transport through interaction with t-SNAREs 1A)
- WFS1 (wolframin ER transmembrane glycoprotein)
